Insulin signaling pathway
Homo sapiens, miEAA, miRPathDB KEGG mature

microRNAs (73):
- hsa-miR-9-3p
- hsa-miR-451a
- hsa-miR-15b-5p
- hsa-miR-203a-3p
- hsa-miR-744-5p
- hsa-miR-6838-5p
- hsa-miR-27b-3p
- hsa-miR-26a-5p
- hsa-miR-518d-5p
- hsa-miR-27a-3p
- hsa-miR-143-3p
- hsa-miR-520g-5p
- hsa-miR-6777-3p
- hsa-miR-4643
- hsa-miR-29b-3p
- hsa-miR-105-5p
- hsa-miR-155-5p
- hsa-miR-4527
- hsa-miR-1268b
- hsa-miR-29a-3p
- hsa-miR-126-3p
- hsa-miR-206
- hsa-miR-519c-5p
- hsa-miR-424-5p
- hsa-miR-520c-5p
- hsa-miR-4524a-5p
- hsa-miR-429
- hsa-miR-200c-3p
- hsa-miR-195-5p
- hsa-miR-4689
- hsa-miR-523-5p
- hsa-miR-4789-3p
- hsa-miR-200b-3p
- hsa-let-7f-2-3p
- hsa-miR-494-3p
- hsa-miR-1246
- hsa-miR-1268a
- hsa-miR-4524b-5p
- hsa-miR-98-5p
- hsa-miR-522-5p
- hsa-miR-519b-5p
- hsa-miR-365a-3p
- hsa-miR-184
- hsa-miR-6764-3p
- hsa-miR-329-3p
- hsa-miR-4777-5p
- hsa-miR-422a
- hsa-miR-199a-5p
- hsa-miR-125b-5p
- hsa-miR-15a-5p
- hsa-miR-942-5p
- hsa-miR-10b-5p
- hsa-miR-497-5p
- hsa-miR-19a-3p
- hsa-let-7c-3p
- hsa-miR-378a-3p
- hsa-miR-196b-3p
- hsa-miR-148b-3p
- hsa-miR-518e-5p
- hsa-miR-330-5p
- hsa-miR-585-3p
- hsa-miR-7-5p
- hsa-miR-3134
- hsa-miR-6503-5p
- hsa-miR-518f-5p
- hsa-miR-326
- hsa-miR-6824-3p
- hsa-miR-196b-5p
- hsa-miR-519a-5p
- hsa-miR-214-3p
- hsa-miR-16-5p
- hsa-miR-125a-5p
- hsa-miR-145-5p
